Organism: Homo sapiens
Source: Alliance of Genome Resources disease annotations
Evidence codes: IAGP association of genotype and phenotype; IDA direct assay; IEP expression pattern

Associated genes (8):
- SLC25A4 (solute carrier family 25 member 4): implicated, IDA PMID:12056860
- TRPC5 (transient receptor potential cation channel subfamily C member 5): marker, IEP PMID:16950785
- HLA-DQA1 (major histocompatibility complex, class II, DQ alpha 1): implicated, IAGP PMID:15498363; IAGP PMID:15996167; IAGP PMID:10432437
- ADRB3 (adrenoceptor beta 3): implicated, IAGP PMID:20123316
- TNF (tumor necrosis factor): marker, IEP PMID:14676433
- CYP11B2 (cytochrome P450 family 11 subfamily B member 2): implicated, IAGP PMID:12031704
- HLA-DQB1 (major histocompatibility complex, class II, DQ beta 1): implicated, IAGP PMID:15996167; IAGP PMID:10432437
- AIFM1 (apoptosis inducing factor mitochondria associated 1): marker, IEP PMID:19332114

Disease: dilated cardiomyopathy 1H
A dilated cardiomyopathy that has material basis in variation in the chromosome region 2q14-q22.
Identifier: DOID:0110429
Synonyms: CMD1H; dilated cardiomyopathy with conduction defect
Parent terms: is a monogenic disease; is a dilated cardiomyopathy
